Gene-disease associations from all sources, text mining included, DisGeNET
Organism: Homo sapiens

Hyperviscosity syndrome: MYD88, CXCR4
Hypervitaminosis: CYP24A1, PTH, FGF23, KL
Hypervitaminosis D: FGF23, VDR
Hyperzincemia and Hypercalprotectinemia: PSTPIP1, S100A8, S100A9
Hyphema: COL2A1, ATOH7
Hypnotic withdrawal: KCNJ9
Hypoadrenocorticism, familial: NR0B1, ABCD1
Hypoaldosteronism, Hyporeninemic: CYP11B2, HSD11B2, NT5C1A
Hypoammonemia: OCRL
Hypoargininemia: ASL, ASS1, CPS1, PNPO
Hypoautofluorescent retinal lesion: CWC27
Hypobetalipoproteinemia, Familial, 2: ANGPTL3, APOB, DOCK7
Hypobetalipoproteinemia, Familial, Apolipoprotein B: APOB
Hypocalcemia, Autosomal Dominant, with Bartter Syndrome: CASR
Hypocalcemic rickets: VDR
Hypocalcemic tetany: GNAS, TBCE, STX16, FAM111A
Hypocalcification of dental enamel: PEX6, RELT
Hypocalciuric hypercalcemia: CASR, PTH, CALCA, AP2S1, GNA11
Hypocalvaria: AGT, REN
Hypocarnitinaemia: ANPEP
Hypocatalasemia: CAT
Hypocellular Myelodysplastic Syndrome: GATA2
Hypochloremic alkalosis: CFTR, BSND
Hypochloremic metabolic alkalosis: SARS2
Hypochondriasis: GAD1, SRI, ECT
Hypochondrogenesis: COL2A1, COL1A2
Hypochromatism: SLC11A2, UMPS, GLRX5, SLC25A38, STEAP3
Hypocitraturia: CLDN16, CLDN19
Hypocomplementaemic urticarial vasculitis syndrome: DNASE1L3
Hypocomplementemic urticarial vasculitis: DNASE1L3, MPO
Hypocortisolaemia: POMC
Hypodiploid B Acute Lymphoblastic Leukemia: TP53, CDKN2B, IKZF3, IKZF2
Hypodontia Oligodontia with Orofacial Cleft: CACNA1S, NOL11, FOXP1, ARHGAP15, WNT10A
Hypodontia and nail dysgenesis: MSX1
Hypodontia, X-linked: EDA
Hypodynamia: APOD, GCH1, OPRL1
Hypodysfibrinogenemia, Congenital: FGA
Hypodysplasia of the corpus callosum: BUB1B
Hypogalactia: BDNF, PRL, SLC30A2, MIR206
Hypoglossal Nerve Palsy: PKD1, PRKD1
